tuberculoid leprosy
Rattus norvegicus, Rat Genome Database disease ontology annotations

A leprosy that results in one erythematous large plaque with well-defined borders that are elevated and that slope down into an atrophic center.

Identifier: DOID:1025
Synonyms: macular leprosies; Macular Leprosy; Neural Leprosies; Neural Leprosy; smooth leprosy; tuberculoid leprosies
Parent terms: is a Paucibacillary Leprosy
Evidence codes: ISO sequence orthology

Genes annotated directly (3):
- Il17a (interleukin 17A): ISO PMID:28875310
- Tap2 (transporter 2, ATP binding cassette subfamily B member): susceptibility, ISO PMID:9062973
- Vdr (vitamin D receptor): ISO from GAD PMID:15118671
